Japanese encephalitis virus strain JAOARS982: curated Gene Ontology annotations
Source: UniProt-GOA
Evidence codes: ISS sequence or structural similarity

extracellular region (cellular component, GO:0005576)
- P32886 (Genome polyprotein): located in, ISS
- P0DOH8 (Structural polyprotein): located in, ISS

host cell cytoplasm (cellular component, GO:0030430)
- P32886: located in, ISS

host cell endoplasmic reticulum membrane (cellular component, GO:0044167)
- P32886: located in, ISS
- P0DOH8: located in, ISS

host cell nucleus (cellular component, GO:0042025)
- P32886: located in, ISS

host cell surface (cellular component, GO:0044228)
- P32886: located in, ISS

virion membrane (cellular component, GO:0055036)
- P32886: located in, ISS
- P0DOH8: located in, ISS

ATP hydrolysis activity (molecular function, GO:0016887)
- P32886: enables, ISS

ribonucleoside triphosphate phosphatase activity (molecular function, GO:0017111)
- P32886: enables, ISS
